Organism: Drosophila melanogaster
Source: Gene Ontology annotations
Aspect: molecular function
Evidence codes: IPI physical interaction

Genes annotated directly (3):
- ave (aveugle): enables, IPI with ksr, cnk PMID:16600912
- Sar1 (Secretion-associated Ras-related 1): enables, IPI with Sec16 PMID:18614796
- stnB (stoned B): enables, IPI with Git PMID:24882013

GO term: scaffold protein binding
Binding to a scaffold protein. Scaffold proteins are crucial regulators of many key signaling pathways. Although not strictly defined in function, they are known to interact and/or bind with multiple members of a signaling pathway, tethering them into complexes.
Identifier: GO:0097110
Parent terms: is a protein binding
